Curated Gene Ontology annotations of one organism
Evidence codes: EXP inferred from experiment

extracellular region (cellular component, GO:0005576)
- P0C1Q5 (Protonectarina mastoparan): located in, EXP PMID:7513243
- P0C1R2 (Sylverin): located in, EXP PMID:7513243
- P0C1R1 (Protonectin): located in, EXP PMID:7513243

Organism: Protonectarina sylveirae
